Set: negative regulation of response to stimulus (GO:0048585)
Species: Drosophila melanogaster
Database: FlyEnrichr library GO Biological Process 2018
Set type: genes annotated to a Gene Ontology biological process

Genes (36):
- ago (archipelago)
- Alk (Anaplastic lymphoma kinase)
- Apc2 (Adenomatous polyposis coli 2)
- btl (breathless)
- Cad96Ca (Cadherin 96Ca)
- Cbp53E (Calbindin 53E)
- CG10702 (uncharacterized protein)
- CG3277 (uncharacterized protein)
- Csp (Cysteine string protein)
- Ddr (Discoidin domain receptor)
- dnt (doughnut on 2)
- drl (derailed)
- Drl-2 (Derailed 2)
- Egfr (Epidermal growth factor receptor)
- Eph (Eph receptor tyrosine kinase)
- HDAC1 (Histone deacetylase 1)
- Hibch (3-hydroxyisobutyryl-CoA hydrolase)
- htl (heartless)
- InR (Insulin-like receptor)
- l(2)34Fc (lethal (2) 34Fc)
- Lam (Lamin)
- LRR (Leucine-rich repeat)
- Nrk (Neurospecific receptor kinase)
- Pc (Polycomb)
- pirk (poor Imd response upon knock-in)
- Pvr (PDGF- and VEGF-receptor related)
- Ret (Ret oncogene)
- Rok (Rho kinase)
- Ror (Ror)
- RYBP (Ring and YY1 Binding Protein)
- sev (sevenless)
- sty (sprouty)
- Su(var)3-9 (Suppressor of variegation 3-9)
- Su(z)12 (Su(z)12)
- Tie (Tie-like receptor tyrosine kinase)
- tor (torso)
